# PMC2561291__F1

Organism: Homo sapiens
Source: Harmonizome dataset PFOCR Pathway Figure Associations 2024
Set type: pathway
Association: protein-pathway associations extracted from figures in published literature
Measurement: association by literature curation

Signaling Flux Redistribution at Toll-Like Receptor Pathway Junctions (Pathway Figure Optical Character Recognition, )

Genes (14):
- CXCL10 (C-X-C motif chemokine ligand 10)
- GAPDH (glyceraldehyde-3-phosphate dehydrogenase)
- IFIT2 (interferon induced protein with tetratricopeptide repeats 2)
- IRAK1 (interleukin 1 receptor associated kinase 1)
- IRAK4 (interleukin 1 receptor associated kinase 4)
- IRF3 (interferon regulatory factor 3)
- IRF7 (interferon regulatory factor 7)
- MAL (mal, T cell differentiation protein (MAL blood group))
- MYD88 (MYD88 innate immune signal transduction adaptor)
- SOCS3 (suppressor of cytokine signaling 3)
- TBK1 (TANK binding kinase 1)
- TLR4 (toll like receptor 4)
- TNF (tumor necrosis factor)
- TRAF6 (TNF receptor associated factor 6)

Study: PMC2561291
Link: https://pfocr.wikipathways.org/figures/PMC2561291__F1.html
